Organism: Homo sapiens
Source: singleCellBase
Tissue: Brain

Markers, PMID 32976764 (1):
PAX6

Cell type: Dorsal cortex, Brain
Papers: Electrophysiological Maturation of Cerebral Organoids Correlates with Dynamic Morphological and Cellular Development
